thyroid gland disease
Rattus norvegicus, Rat Genome Database disease ontology annotations

An endocrine system disease that is located in the thyroid.

Identifier: DOID:50
Synonyms: Thyroid Disease; Thyroid Diseases
Parent terms: is a endocrine system disease
Child terms with annotated genes: goiter (128); hypothyroidism (259); hyperthyroxinemia (8); euthyroid sick syndrome (1); thyroiditis (50); hyperthyroidism (263); thyroid malformation (5); Abnormal Thyroid Hormone Metabolism 2 (1); Inherited Thyroxine-Binding Globulin Deficiency (1); Abnormal Thyroid Hormone Metabolism 1 (1); Thyroid Neoplasms (8329)
Further genes annotated only to more specific terms: 8512
Evidence codes: ISO sequence orthology

Genes annotated directly (15):
- Ccl2 (C-C motif chemokine ligand 2): ISO from CTD PMID:23397585
- Cnst (consortin, connexin sorting protein): ISO from CTD PMID:23397585
- Dio1 (iodothyronine deiodinase 1): ISO from CTD PMID:17105838
- Dio2 (iodothyronine deiodinase 2): ISO from CTD PMID:23397585
- Duox2 (dual oxidase 2): ISO from ClinVar PMID:25741868
- Gulp1 (GULP PTB domain containing engulfment adaptor 1): ISO from CTD PMID:23397585
- Id2 (inhibitor of DNA binding 2): ISO from CTD PMID:23397585
- Id3 (inhibitor of DNA binding 3): ISO from CTD PMID:23397585
- Itgb5 (integrin subunit beta 5): ISO from CTD PMID:23397585
- Klf9 (KLF transcription factor 9): ISO from CTD PMID:23397585
- Slc26a4 (solute carrier family 26 member 4): ISO from ClinVar PMID:25741868
- Tbx3 (T-box transcription factor 3): ISO from CTD PMID:23397585
- Tg (thyroglobulin): ISO from ClinVar PMID:11484898
- Tgoln2 (trans-golgi network protein 2): ISO from CTD PMID:23397585
- Wdr36 (WD repeat domain 36): ISO from ClinVar PMID:25741868
